# 15-hydroxyicosatetraenoate dehydrogenase activity

Organism: Rattus norvegicus
Source: Gene Ontology annotations
Aspect: molecular function
Evidence codes: IEA electronic annotation

Catalysis of the reaction: NAD(P)+ + (15S)-15-hydroxy-5,8,11-cis-13-trans-icosatetraenoate = NAD(P)H + H+ + 15-oxo-5,8,11-cis-13-trans-icosatetraenoate.

Genes annotated directly (1):
- Hpgd (15-hydroxyprostaglandin dehydrogenase): enables, IEA

Identifier: GO:0047034
Parent terms: is a oxidoreductase activity, acting on the CH-OH group of donors, NAD or NADP as acceptor
